Phenotype: neuromast hair cell
Species: Danio rerio
Database: ZFIN single-gene phenotypes, by affected structure or process
Description: Neuromast hair cell is a hair cell that acts as a sensory receptor of the neuromast; it is morphologically polarized as a result of the relative position of the single kinocilium and the clusters of stereocilia on its apical surface.
Identifier: ZFA:0009367
Synonyms: neuromast hair cells
Parent terms: is a hair cell; part of neuromast
Aspect: zebrafish anatomy

Genes whose perturbation gives this phenotype (80):
- neurod1 (neuronal differentiation 1): (absent) WT + MO1-neurod1 ZDB-PUB-060517-7
- fgfr1a (fibroblast growth factor receptor 1a): (increased amount) fgfr1a<sa38715/sa38715> ZDB-PUB-190127-6
- tomt (transmembrane O-methyltransferase): (stereocilium decreased functionality) tomt<tk256c/tk256c> ZDB-PUB-170524-6; (response to mechanical stimulus decreased process quality) tomt<nl16/nl16> ZDB-PUB-170524-6; (stereocilium decreased functionality) tomt<nl16/nl16> ZDB-PUB-170524-6; 1 more
- dmxl2 (Dmx like 2): (vacuolar proton-transporting V-type ATPase, V1 domain mislocalised) dmxl2<t21192/t21192> ZDB-PUB-120813-5; (synaptic vesicle lumen decreased acidity) dmxl2<t26173/t26173> ZDB-PUB-120813-5; (synaptic vesicle lumen decreased acidity) dmxl2<t21192/t21192> ZDB-PUB-120813-5
- irf7 (interferon regulatory factor 7): (decreased amount) s356tTg + MO2-irf7 (AB) ZDB-PUB-211116-37; (decreased amount) s356tTg + CRISPR4-irf7 (AB) ZDB-PUB-211116-37
- prps1a (phosphoribosyl pyrophosphate synthetase 1A): (decreased amount) prps1a<la015591Tg/la015591Tg> ZDB-PUB-160720-9
- s1pr2 (sphingosine-1-phosphate receptor 2): (apoptotic) WT + MO1-s1pr2 ZDB-PUB-131122-15
- msrb3 (methionine sulfoxide reductase B3): (apoptotic process increased process quality) AB + MO2-msrb3 ZDB-PUB-151028-7; (decreased amount) s356tTg + MO1-msrb3 ZDB-PUB-151028-7; (decreased amount) s356tTg + MO2-msrb3 ZDB-PUB-151028-7; 1 more
- cgnb (cingulin b): (decreased amount) s356tTg + MO1-cgnb ZDB-PUB-220524-5
- ift54 (intraflagellar transport 54): (kinocilium absent) traf3ip1<tp49d/tp49d> (AB) ZDB-PUB-160522-3
- ptpn11a (protein tyrosine phosphatase non-receptor type 11a): (decreased amount) s356tTg + MO4-ptpn11a ZDB-PUB-200802-4; (decreased amount) WT + MO4-ptpn11a ZDB-PUB-200802-4
- tmie (transmembrane inner ear): (decreased amount) tmie<ru1000/ru1000> ZDB-PUB-091204-26; (lysosome increased amount) tmie<ru1000/ru1000> ZDB-PUB-091204-26
- anos1a (anosmin 1a): (decreased amount) WT + MO2-anos1a ZDB-PUB-080701-1
- cldn3c (claudin 3c): (apoptotic process increased process quality) s356tTg + MO4-cldn3c (AB) ZDB-PUB-210529-6
- synj1 (synaptojanin 1): (plasma membrane protruding) synj1<tQ296X/tQ296X> ZDB-PUB-090511-26; (plasma membrane protruding) synj1<tQ296X/tQ296X>; s356tTg ZDB-PUB-090511-26; (synaptic vesicle amount) synj1<tQ296X/tQ296X> ZDB-PUB-090511-26
- trnt1 (tRNA nucleotidyl transferase, CCA-adding, 1): (decreased amount) trnt1<hg39/hg39> ZDB-PUB-180305-2; (decreased amount) trnt1<hg38/hg38> ZDB-PUB-180305-2
- chm (CHM Rab escort protein): (decreased amount) WT + MO1-chm ZDB-PUB-040216-2; (lacks parts or has fewer parts of type neuromast hair cell stereocilium bundle) chm<ru848/ru848> ZDB-PUB-040216-2; (kinocilium decreased amount) chm<ru848/ru848> ZDB-PUB-040216-2; 2 more
- myo6b (myosin VIb): (mechanosensitive monoatomic cation channel activity decreased process quality) s356tTg + MO1-myo6b ZDB-PUB-241212-8
- ift46 (intraflagellar transport 46 homolog (Chlamydomonas)): (kinocilium decreased length) WT + MO2-ift46 ZDB-PUB-150301-13
- cacna1da (calcium voltage-gated channel subunit alpha1 Da): (cellular response to mechanical stimulus process quality) cacna1da<tc323d/tc323d> (TU) ZDB-PUB-121206-19; (ribbon synapse morphology) cacna1da<tn004/tn004> (TU) ZDB-PUB-121206-19; (synapse organization process quality) cacna1da<tn004/tn004> (TU) ZDB-PUB-121206-19; 4 more
- slc26a2 (solute carrier family 26 member 2): (decreased amount) s356tTg + MO1-slc26a2 ZDB-PUB-150917-4; (disorganized) s356tTg + MO1-slc26a2 ZDB-PUB-150917-4
- canx (calnexin): (decreased amount) WT + MO1-canx + MO4-tp53 ZDB-PUB-130805-24; (decreased amount) WT + MO1-canx ZDB-PUB-130805-24; (decreased amount) WT + MO2-canx ZDB-PUB-130805-24
- atp6v0d1 (ATPase H+ transporting V0 subunit d1): (non-motile cilium absent) WT + MO1-atp6v0d1 ZDB-PUB-110817-6
- ift88 (intraflagellar transport 88 homolog): (kinocilium absent) ift88<tz288/tz288> (AB) ZDB-PUB-160522-3
- plecb (plectin b): (postsynapse decreased amount) nl1Tg + MO1-plecb ZDB-PUB-230703-27; (mitochondrion decreased functionality) nl1Tg + MO1-plecb ZDB-PUB-230703-27; (presynapse decreased amount) nl1Tg + MO1-plecb ZDB-PUB-230703-27
- col17a1b (collagen, type XVII, alpha 1b): (decreased amount) WT + MO1-col17a1b ZDB-PUB-100806-2
- neurog1 (neurogenin 1): (synaptic ribbon increased distance neuromast hair cell synaptic ribbon) neurog1<hi1059Tg/hi1059Tg>; w61Tg/w61Tg ZDB-PUB-160423-3; (synaptic ribbon decreased size) neurog1<hi1059Tg/hi1059Tg>; w61Tg/w61Tg ZDB-PUB-160423-3; (synaptic ribbon mislocalised) neurog1<hi1059Tg/hi1059Tg>; w61Tg/w61Tg ZDB-PUB-160423-3; 2 more
- mir18a (microRNA 18a): (decreased amount) WT + MO1-mir18a ZDB-PUB-090511-8
- smpx (small muscle protein X-linked): (kinocilium decreased length) WT + MO1-smpx ZDB-PUB-240404-17; (kinocilium decreased amount) WT + MO1-smpx ZDB-PUB-240404-17; (kinocilium decreased length) WT + CRISPR5-smpx + CRISPR6-smpx + CRISPR7-smpx ZDB-PUB-240404-17; 2 more
- arl13b (ARF like GTPase 13B): (kinocilium decreased length) arl13b<hi459Tg/hi459Tg> (AB) ZDB-PUB-160522-3
- yap1 (Yes1 associated transcriptional regulator): (decreased functionality) sqet4Et + MO4-tp53 + MO5-yap1 ZDB-PUB-140513-403
- atp6ap1b (ATPase H+ transporting accessory protein 1b): (basal region decreased amount) WT + MO1-atp6ap1b ZDB-PUB-150809-1
- fgf3 (fibroblast growth factor 3): (increased amount) fgf3<t26212/t26212>; sqet4Et ZDB-PUB-190127-6
- thoc1 (THO complex 1): (decreased amount) s356tTg + CRISPR1-thoc1 ZDB-PUB-200811-9; (morphology) s356tTg + CRISPR1-thoc1 ZDB-PUB-200811-9; (deformed) s356tTg + CRISPR1-thoc1 ZDB-PUB-200811-9; 4 more
- lman2la (lectin, mannose binding 2 like a): (decreased amount) lman2la<hi472Tg/hi472Tg> (AB) ZDB-PUB-080826-28
- cib2 (calcium and integrin binding family member 2): (mislocalised) WT + MO2-cib2 ZDB-PUB-121010-37
- wdr35 (WD repeat domain 35): (kinocilium absent) wdr35<w150/w150> (AB) ZDB-PUB-160522-3
- lhfpl5b (LHFPL tetraspan subfamily member 5b): (detection of mechanical stimulus involved in sensory perception of sound decreased occurrence) lhfpl5b<vo35/vo35> ZDB-PUB-200207-5
- ifnlr1 (interferon lambda receptor 1): (decreased amount) s356tTg + MO3-ifnlr1 ZDB-PUB-180223-33; (decreased amount) AB + MO3-ifnlr1 ZDB-PUB-180223-33
- get1 (guided entry of tail-anchored proteins factor 1): (decreased amount) get1<hi1482Tg/hi1482Tg> ZDB-PUB-160610-10; (basolateral plasma membrane decreased amount) get1<hi1482Tg/hi1482Tg> ZDB-PUB-151125-15; (kinocilium decreased length) get1<hi1482Tg/hi1482Tg> ZDB-PUB-151125-15
- dctn2 (dynactin subunit 2): (decreased amount) dctn2<jj50/jj50>; s356tTg ZDB-PUB-090814-9
- slc44a4 (solute carrier family 44 member 4): (stereocilium decreased amount) s356tTg + MO2-slc44a4 ZDB-PUB-161226-1; (decreased amount) s356tTg + MO1-slc44a4 ZDB-PUB-161226-1; (stereocilium decreased amount) s356tTg + MO1-slc44a4 ZDB-PUB-161226-1; 1 more
- pcdh15a (protocadherin-related 15a): (kinociliary basal body spatial pattern) pcdh15a<th263b/th263b> ZDB-PUB-171103-15; (kinocilium decreased length) pcdh15a<tc256e/tc256e> ZDB-PUB-171103-15; (endocytosis decreased process quality) pcdh15a<th263b/th263b> ZDB-PUB-171103-15; 22 more
- gcm2 (GCM transcription factor 2): (decreased amount) gcm2<w40/w40> (AB) ZDB-PUB-140629-4
- top2b (DNA topoisomerase II beta): (decreased amount) s356tTg + MO3-top2b ZDB-PUB-190615-9; (decreased amount) s356tTg + MO2-top2b ZDB-PUB-190615-9
- grhl1 (grainyhead like transcription factor 1): (desmosome disorganized) AB + MO1-grhl1 ZDB-PUB-150422-3; (desmosome damaged) AB + MO1-grhl1 ZDB-PUB-150422-3; (decreased amount) AB + MO1-grhl1 ZDB-PUB-150422-3; 1 more
- ntn1a (netrin 1a): (cell body absence of anatomical entity) AB + MO5-ntn1a ZDB-PUB-241209-1; (kinocilium absence of anatomical entity) AB + MO5-ntn1a ZDB-PUB-241209-1; (stereocilium bundle absence of anatomical entity) AB + MO5-ntn1a ZDB-PUB-241209-1; 1 more
- clrn1 (clarin 1): (terminal bouton increased amount) s356tTg + MO1-clrn1 + MO2-clrn1 + MO3-clrn1 (AB) ZDB-PUB-141105-6; (kinocilium decreased length) AB + MO1-clrn1 + MO2-clrn1 + MO3-clrn1 ZDB-PUB-141105-6; (membrane depolarization during action potential decreased process quality) clrn1<cwr1001/cwr1001> ZDB-PUB-150717-4; 2 more
- myo7aa (myosin VIIAa): (decreased amount) myo7aa<tc320b/tc320b> ZDB-PUB-201229-31
- ap1b1 (adaptor related protein complex 1 subunit beta 1): (functionality) ap1b1<t20325/t20325> ZDB-PUB-130425-2; (cellular quality) ap1b1<tm246a/tm246a> ZDB-PUB-130425-2; (cellular quality) ap1b1<t20325/t20325> ZDB-PUB-130425-2; 2 more
- cdh23 (cadherin related 23): (physical object quality) cdh23<tc317e/tc317e> ZDB-PUB-110207-27; (mitochondrion functionality) cdh23<tj264/tj264> ZDB-PUB-190101-5; (purinergic nucleotide receptor signaling pathway absent process) cdh23<zf4079/zf4079> (TU) ZDB-PUB-230814-46; 6 more
- gpr156 (G protein-coupled receptor 156): (stereocilium bundle orientation posterior lateral line) gpr156<sa34566/sa34566> ZDB-PUB-210519-24; (stereocilium bundle orientation posterior lateral line) gpr156<idc15/idc15> ZDB-PUB-210519-24; (stereocilium bundle orientation axis) gpr156<sa34566/sa34566> ZDB-PUB-210519-24; 1 more
- ift70 (intraflagellar transport 70): (kinocilium decreased length) ift70<m477/m477> (AB/TU) ZDB-PUB-070907-22
- prox1a (prospero homeobox 1a): (decreased amount) WT + MO1-prox1a ZDB-PUB-091215-19; (decreased amount) s356tTg + MO1-prox1a ZDB-PUB-091215-19; (kinocilium absent) WT + MO1-prox1a ZDB-PUB-091215-19
- trmu (tRNA 5-methylaminomethyl-2-thiouridylate methyltransferase): (decreased amount) trmu<zf3047/zf3047> ZDB-PUB-180824-10
- ehd3 (EH domain containing 3): (cilium morphology) ya201Tg + MO1-ehd3 ZDB-PUB-150429-18; (cilium decreased amount) ya201Tg + MO1-ehd3 ZDB-PUB-150429-18
- ctbp2l (C-terminal binding protein 2, like): (cytoskeleton of presynaptic active zone decreased size) WT + MO2-ctbp2l ZDB-PUB-110316-35; (cytoskeleton of presynaptic active zone decreased amount) nl1Tg + MO2-ctbp2l ZDB-PUB-110316-35; (voltage-gated calcium channel complex decreased distribution) WT + MO2-ctbp2l ZDB-PUB-110316-35
- atp6v1f (ATPase H+ transporting V1 subunit F): (necrotic) atp6v1f<hi1988Tg/hi1988Tg>; vo13Tg ZDB-PUB-210729-5; (vacuolar acidification decreased process quality) atp6v1f<hi1988Tg/hi1988Tg>; zf106Tg ZDB-PUB-210729-5; (mitochondrion decreased mass) atp6v1f<hi1988Tg/hi1988Tg> ZDB-PUB-210729-5; 7 more
- vangl2 (VANGL planar cell polarity protein 2): (mislocalised) vangl2<m209/m209>; vo8Tg; zf3465Tg ZDB-PUB-210101-10
- dusp14 (dual specificity phosphatase 14): (decreased amount) AB + MO1-dusp14 ZDB-PUB-220412-8
- lrp5 (low density lipoprotein receptor-related protein 5): (decreased amount) s356tTg + MO5-lrp5 + MO6-lrp5 ZDB-PUB-170706-7; (stereocilium decreased length) s356tTg + MO5-lrp5 + MO6-lrp5 ZDB-PUB-170706-7; (stereocilium decreased thickness) s356tTg + MO5-lrp5 + MO6-lrp5 ZDB-PUB-170706-7; 1 more
- trrap (transformation/transcription domain-associated protein): (kinocilium decreased amount) AB + MO2-trrap ZDB-PUB-190625-8; (decreased amount) trrap<zf3166/+>; s356tTg ZDB-PUB-190625-8; (stereocilium decreased thickness) AB + MO2-trrap ZDB-PUB-190625-8; 8 more
- slc4a2b (solute carrier family 4 member 2b): (decreased amount) s356tTg + MO3-slc4a2b (AB) ZDB-PUB-201015-8; (decreased distribution) s356tTg + MO3-slc4a2b (AB) ZDB-PUB-201015-8; (decreased distribution) slc4a2b<zf4069/zf4069>; s356tTg (AB) ZDB-PUB-201015-8; 1 more
- notch1a (notch receptor 1a): (polarity specification of anterior/posterior axis process quality) notch1a<b420/b420>; vo8Tg ZDB-PUB-191102-9
- mir15a-1 (microRNA 15a-1): (decreased amount) WT + MO1-mir15a-1 ZDB-PUB-090511-8
- glulb (glutamate-ammonia ligase (glutamine synthase) b): (apoptotic process increased process quality) s356tTg + MO2-glulb (AB) ZDB-PUB-241114-2; (decreased distribution) s356tTg + MO2-glulb (AB) ZDB-PUB-241114-2; (decreased distribution) s356tTg + CRISPR1-glulb (AB) ZDB-PUB-241114-2
- atoh1a (atonal bHLH transcription factor 1a): (kinocilium absent) zf106Tg + MO4-atoh1a ZDB-PUB-080707-9; (absent) sqet20Et + MO2-atoh1a ZDB-PUB-060517-7
- atp2b1a (ATPase plasma membrane Ca2+ transporting 1a): (kinocilium truncated) sqet4Et + MO2-atp2b1a ZDB-PUB-101122-20; (has fewer parts of type neuromast hair cell stereocilium) sqet4Et + MO2-atp2b1a ZDB-PUB-101122-20; (has fewer parts of type neuromast hair cell kinocilium) sqet4Et + MO2-atp2b1a ZDB-PUB-101122-20
- dync2h1 (dynein cytoplasmic 2 heavy chain 1): (stereocilium decreased amount) dync2h1<w46/w46> (AB) ZDB-PUB-160522-3; (kinocilium absent) dync2h1<w46/w46> (AB) ZDB-PUB-160522-3
- emx2 (empty spiracles homeobox 2): (mislocalised) emx2<idc5/idc5>; vo8Tg ZDB-PUB-210101-10; (establishment of animal organ orientation process quality) s356tTg + CRISPR3-emx2 ZDB-PUB-180720-10; (stereocilium bundle orientation neuromast) emx2<idc5/idc5> ZDB-PUB-170308-6; 2 more
- hdac3 (histone deacetylase 3): (decreased amount) s356tTg + MO1-hdac3 ZDB-PUB-150924-6
- dcdc2b (doublecortin domain containing 2B): (stereocilium bundle morphology) s356tTg + MO3-dcdc2b ZDB-PUB-150121-4; (decreased amount) s356tTg + MO3-dcdc2b ZDB-PUB-150121-4; (degenerate) s356tTg + MO3-dcdc2b ZDB-PUB-150121-4; 1 more
- cog4 (component of oligomeric golgi complex 4): (stereocilium bundle decreased amount) cog4<b1311/b1311> ZDB-PUB-190515-5; (stereocilium bundle decreased amount) cog4<b1312/b1312> ZDB-PUB-190515-5
- itga8 (integrin subunit alpha 8): (kinocilium absent) WT + MO1-itga8 + MO2-itga8 ZDB-PUB-171103-15; (kinociliary basal body spatial pattern) WT + MO1-itga8 + MO2-itga8 ZDB-PUB-171103-15; (cilium assembly decreased process quality) WT + MO1-itga8 + MO2-itga8 ZDB-PUB-171103-15; 4 more
- pleca (plectin a): (presynapse decreased amount) nl1Tg + MO1-pleca ZDB-PUB-230703-27; (postsynapse decreased amount) nl1Tg + MO1-pleca ZDB-PUB-230703-27; (mitochondrion decreased functionality) nl1Tg + MO1-pleca ZDB-PUB-230703-27
- pi4kb (phosphatidylinositol 4-kinase, catalytic, beta): (cilium decreased amount) pi4kb<zf3540/zf3540>; s356tTg ZDB-PUB-201229-18; (cilium decreased amount) pi4kb<zf3541/zf3541>; s356tTg ZDB-PUB-201229-18
- slc17a8 (solute carrier family 17 member 8): (decreased functionality) slc17a8<vo1/vo1>; nl1Tg ZDB-PUB-080309-24; (physical object quality) slc17a8<vo1/vo1> ZDB-PUB-110207-27
- ndrg2 (NDRG family member 2): (decreased amount) ndrg2<zf4080/zf4080>; s356tTg ZDB-PUB-230628-61; (decreased amount) s356tTg + CRISPR1-ndrg2 ZDB-PUB-230628-61
- slc4a1b (solute carrier family 4 member 1b (Diego blood group)): (calcium ion import decreased efficacy) AB + MO1-slc4a1b ZDB-PUB-150214-2
- grna (granulin a): (decreased amount) grna<zf3533/+>; sqet4Et (TU) ZDB-PUB-210123-22
